Organism: Sus scrofa
Source: Gene Ontology annotations
Aspect: cellular component
Evidence codes: IEA electronic annotation

Genes annotated directly (2):
- FASLG (Fas ligand): located in, IEA
- ADA (adenosine deaminase): located in, IEA

Further genes annotated to more specific terms (8):
- DBH (dopamine beta-hydroxylase)
- GRP (gastrin releasing peptide)
- PCSK1 (proprotein convertase subtilisin/kexin type 1)
- GHRL (ghrelin and obestatin prepropeptide)
- PRTN3 (proteinase 3)
- PENK (proenkephalin)
- PDYN (prodynorphin)
- VPS13A (vacuolar protein sorting 13 homolog A)

GO term: cytoplasmic vesicle lumen
The volume enclosed by a cytoplasmic vesicle.
Identifier: GO:0060205
Parent terms: is a vesicle lumen; is a intracellular organelle lumen; part of cytoplasmic vesicle
Child terms with annotated genes: secretory granule lumen (8)
